Gene set: pseudomyxoma peritonei
Species: Homo sapiens
Database: Harmonizome dataset DISEASES Text-mining Gene-Disease Association Evidence Scores
Description: An appendix cancer that is characterized by progressive accumulation of mucus-secreting tumor cells within the abdomen and pelvis. (Human Disease Ontology, DOID_3559)
Set type: disease
Association: gene-disease associations from automated text-mining of biomedical literature
Measurement: association by text-mining

Genes (46):
- MUC2 (mucin 2, oligomeric mucus/gel-forming)
- KRT20 (keratin 20)
- KRT7 (keratin 7)
- MUC5B (mucin 5B, oligomeric mucus/gel-forming)
- MUC6 (mucin 6, oligomeric mucus/gel-forming (gene/pseudogene))
- ZNF703 (zinc finger protein 703)
- CDX2 (caudal type homeobox 2)
- MCCC1 (methylcrotonyl-CoA carboxylase subunit 1)
- MUC1 (mucin 1, cell surface associated)
- KRAS (KRas proto-oncogene, GTPase)
- PMP2 (peripheral myelin protein 2)
- PEX2 (peroxisomal biogenesis factor 2)
- NRAS (NRAS proto-oncogene, GTPase)
- GNAS (GNAS complex locus)
- MUC4 (mucin 4, cell surface associated)
- CALB2 (calbindin 2)
- SATB2 (SATB homeobox 2)
- S100A4 (S100 calcium binding protein A4)
- PEX19 (peroxisomal biogenesis factor 19)
- HRAS (HRas proto-oncogene, GTPase)
- IL9 (interleukin 9)
- BRD4 (bromodomain containing 4)
- INSL3 (insulin like 3)
- CDH2 (cadherin 2)
- CLDN3 (claudin 3)
- REEP5 (receptor accessory protein 5)
- CCR1 (C-C motif chemokine receptor 1)
- CLDN4 (claudin 4)
- ITGA2 (integrin subunit alpha 2)
- RHCE (Rh blood group CcEe antigens)
- CDH1 (cadherin 1)
- NDUFS4 (NADH:ubiquinone oxidoreductase subunit S4)
- WDFY2 (WD repeat and FYVE domain containing 2)
- PIP (prolactin induced protein)
- RHD (Rh blood group D antigen)
- CLDN1 (claudin 1)
- CD86 (CD86 molecule)
- CSH1 (chorionic somatomammotropin hormone 1)
- JAK3 (Janus kinase 3)
- CLDN7 (claudin 7)
- CDH5 (cadherin 5)
- CSH2 (chorionic somatomammotropin hormone 2)
- AURKC (aurora kinase C)
- CCR2 (C-C motif chemokine receptor 2)
- STK11 (serine/threonine kinase 11)
- TP53 (tumor protein p53)
